# Deafness-enamel hypoplasia-nail defects syndrome

Organism: Homo sapiens
Source: Orphanet rare diseases and associated genes

A rare genetic disease characterized by sensorineural hearing loss, abnormalities in the secondary dentition (such as enamel hypoplasia, taurodontism, or dental overcrowding), and nail abnormalities (including leukonychia and presence of transverse ridges). Association with macular dystrophy has also been reported.

Associated genes (2):
- PEX6 (peroxisomal biogenesis factor 6): disease-causing germline mutation(s) (loss of function), PMID:26387595
- PEX1 (peroxisomal biogenesis factor 1): disease-causing germline mutation(s) (loss of function), PMID:26387595

Identifier: ORPHA:3220
Parent terms: is a Ectodermal dysplasia syndrome; is a Malformation syndrome with odontal and/or periodontal component; is a Rare syndromic genetic deafness; is a Genetic malformation syndrome with odontal and/or periodontal component
